Organism: Homo sapiens
Source: Harmonizome dataset GAD Gene-Disease Associations
Set type: disease
Association: gene-disease associations curated from genetic association studies
Measurement: genetic association by data aggregation from genome-wide association and other genetic association studies

Genes (98):
TNFRSF1A, COL5A2, IL2RA, PTGFR, SLC6A4, TIMP3, CYP1A1, F2R, CBS, NR3C1, CXCL8, MMP8, IL1RAP, PTGER3, COL1A1, IL2, MBL2, MT-ND3, TSHR, IL1R2, PGRMC2, SERPINE1, KL, MT-ND1, MTHFD1,
SHMT1, MTRR, IL6R, IL4R, TCN2, IL4, PON1, IL15, CPS1, HSD11B1, NFKBIB, ADRB2, CYP19A1, NFKB1, VEGFA, TIMP4, GSTT1, PLA2G4A, PLA2G4C, PTGER2, TNF, HSPA6, ADH1B, IL10RB, NFKBIE,
FAS, PTGES, F3, EPHX2, F10, TGFB1, EPHX1, PLAUR, MMP2, UGT1A1, COL5A1, NAT1, HSD17B7, CXCR2, CRHBP, TREM1, IL13, IL1B, IL2RB, CRH, PLAT, IL6, NOD2, PGRMC1, PGR,
F7, HSPA1B, IL1RN, EDN2, IL10, TNFRSF1B, IL18, COL3A1, TFPI, CBY1, F5, TLR4, CRHR2, COL1A2, GSTM1, IL1R1, GSTP1, PLG, IL1A, MTHFR, ICAM1, MT-ND2, PAFAH1B1

Set: premature birth
The birth of a baby of less than 37 weeks of gestational age. (Human Phenotype Ontology, HP_0001622)
